Organism: Drosophila melanogaster
Source: FlyEnrichr library GO Biological Process 2018
Set type: genes annotated to a Gene Ontology biological process

Genes (32):
Bap60, brat, brm, CG5214, COX4, COX5A, COX7C, Ctr9, EcR, erm, Etfb, HDAC3, kto, l(2)gl, MAGE, MED10, MED11, MED22, MED27, MED31, MED4, MED6, MED9, mor, mts,
numb, osa, polo, pros, Snr1, tws, UQCR-14

Set: negative regulation of neural precursor cell proliferation (GO:2000178)
